Organism: Drosophila melanogaster
Source: FlyEnrichr library KEGG 2019
Set type: genes taking part in a curated pathway

Genes (38):
Ak1, awd, CG11883, CG15547, CG16758, CG17224, CG18128, CG2794, CG30103, CG3788, CG42249, CG5276, CG5757, CG6330, CG6951, CG8349, CG8353, CG8360, cN-IIIB, CRMP, Ctps, Datp, Dhod, dUTPase, kri,
l(2)k01209, Nt5b, NT5E-2, NTPase, pyd3, r, r-l, RnrL, RnrS, su(r), Ts, Uck, veil

Gene list: Pyrimidine metabolism
